# ACTH-independent macronodular adrenal hyperplasia 2

Organism: Homo sapiens
Source: Alliance of Genome Resources disease annotations
Evidence codes: IAGP association of genotype and phenotype

An ACTH-independent macronodular adrenal hyperplasia that has material basis in a combination of autosomal dominant and second hit somatic mutation in the ARMC5 gene on chromosome 16p11.2.

Associated genes (1):
- ARMC5 (armadillo repeat containing 5): implicated, IAGP

Identifier: DOID:0111624
Synonyms: AIMAH2; macronodular adrenal hyperplasia 2; primary macronodular adrenal hyperplasia
Parent terms: is a ACTH-independent macronodular adrenal hyperplasia; is a Cushing Syndrome
